# PMC7024013-NIHMS1541229-supplement-4.csv--RhoAC Merged Up

Organism: Homo sapiens
Source: Enrichr library Rummagene signatures
Set type: gene sets mined from supplementary tables of open-access papers
Resource: https://rummagene.com/

Labelled up (73):
ACKR3, ACTA1, ADORA2B, AQP1, ASF1B, AURKA, BNC1, C3, CAVIN2, CCK, CCL2, CCL5, CCL7, CCN1, CCN2, CD44, CD55, CD93, CDC6, CHRNB1, CXCL1, CXCL10, CXCL2, CXCL3, CXCL5,
CXCL6, DNA2, DNAAF10, DUSP1, DUSP9, ECT2, ELL2, EPHA2, EREG, FHL1, FOSL1, GJA1, GMNN, HELLS, HIVEP2, HMGA2, IER3, IL33R, MCM3, MSLN, MTM1, NFKBIZ, NGEF, NHP2, NR4A1,
ORC1, PA2G4, PDLIM1, PKIA, PLAUR, PLSCR1, PRC1, PTGS2, PVR, RABGGTA, RBM38, RRM1, RRM2, RRP12, SERPINE1, SINHCAF, THBD, TMEM176A, TMEM176B, TNC, TNFAIP3, TNFRSF21, ZFPM2

Study: PMC7024013
